Organism: Xenopus tropicalis
Source: Gene Ontology annotations
Aspect: molecular function
Evidence codes: IEA electronic annotation

Genes annotated directly: enables, IEA (7):
smpd5l, smpdl3b, smpd4, smpd1, smpdl3a, smpd2, smpd3

GO term: sphingomyelin phosphodiesterase activity
Catalysis of the reaction: H2O + sphingomyelin = ceramide + choline phosphate + H+.
Identifier: GO:0004767
Synonyms: sphingomyelinase activity
Parent terms: is a phosphoric diester hydrolase activity; is a sphingophospholipase activity
Child terms with annotated genes: sphingomyelin phosphodiesterase D activity (1); acid sphingomyelin phosphodiesterase activity (1)
